GO term: lysosome to ER cholesterol transport
Species: Gallus gallus
Database: Gene Ontology annotations
Description: The directed movement of cholesterol, cholest-5-en-3-beta-ol, or cholesterol-containing compounds, from the lysosome to the endoplasmic reticulum.
Identifier: GO:0090120
Synonyms: lysosome to endoplasmic reticulum cholesterol transport
Parent terms: is a lysosomal transport; is a vesicle-mediated transport; is a intracellular cholesterol transport
Aspect: biological process
Evidence codes: IEA electronic annotation

Genes annotated directly (3):
- NPC1 (NPC intracellular cholesterol transporter 1): involved in, IEA
- RILP (Rab interacting lysosomal protein): involved in, IEA
- RAB7A (RAB7A, member RAS oncogene family): involved in, IEA
